definitive
Homo sapiens, Harmonizome dataset GeneRIF Biological Term Annotations

Set type: biological term
Association: gene-biological term associations from literature-supported statements describing functions of genes
Measurement: association by literature curation

Genes (77):
ACE, ACVR1, ADH4, AGT, AGXT, APEX1, ASPA, BECN1, BIK, CER1, CFHR5, CFTR, CLN6, CRP, CXCL13, CYP11A1, CYP11B1, CYP11B2, DLX4, EIF6, EPHX1, ERBB2, ERCC1, ERG, EYA4,
EZH2, FGF2, GLRB, HBE1, HBG1, ID1, ID3, ITGA2B, ITGAV, ITGB3, ITGB5, KDM6A, KDM6B, KRT5, KRT72, LIG4, METAP2, MIR200A, MIR27A, MUC4, MYOC, NAMPT, NPY, NQO1, PKD1,
PKD2, RET, RUNX1, S100A12, S100A8, S100A9, SDC1, SLC6A8, SMARCA2, SMARCB1, SMN1, SOX17, SPRR1B, SRSF2, STAR, TGFB1, THRB, TNF, TP53, TP63, UPK2, VEGFA, VILL, WT1, XRCC1,
ZEB2, ZIC2
